Organism: Pseudomonas aeruginosa PAO1
Source: Gene Ontology annotations
Aspect: biological process
Evidence codes: IBA biological aspect of ancestor; IEA electronic annotation; IMP mutant phenotype

Genes annotated directly (2):
- dsbB2: involved in, IMP PMID:24327342; IEA; IBA
- dsbB1: involved in, IMP PMID:24327342; IEA; IBA

Genes annotated directly: involved in, IBA (11):
- cupB4 (chaperone CupB4)
- cupA5 (chaperone CupA5)
- dsbG (thiol:disulfide interchange protein DsbG)
- PA3647 (hypothetical protein)
- PA0499 (pili assembly chaperone)
- PA4651 (pili assembly chaperone)
- ppiD (peptidyl-prolyl cis-trans isomerase D)
- dsbC (thiol:disulfide interchange protein DsbC)
- cupB2 (chaperone CupB2)
- cupC2 (chaperone CupC2)
- cupA2 (chaperone CupA2)

Genes annotated directly: involved in, IEA (17):
- grpE (heat shock protein GrpE)
- lipH (lipase chaperone)
- dnaJ (molecular chaperone DnaJ)
- ureE (urease accessory protein UreE)
- secB (preprotein translocase subunit SecB)
- hscB (co-chaperone HscB)
- tig (trigger factor)
- hscA (chaperone protein HscA)
- clpV1 (secretion protein ClpV1)
- dnaK (molecular chaperone DnaK)
- ppiA (peptidyl-prolyl cis-trans isomerase A)
- PA3262 (FkbP-type peptidyl-prolyl cis-trans isomerase)
- clpX (ATP-dependent protease ATP-binding subunit ClpX)
- fklB (peptidyl-prolyl cis-trans isomerase FklB)
- PA5254 (FkbP-type peptidyl-prolyl cis-trans isomerase)
- ppiB (peptidyl-prolyl cis-trans isomerase B)
- hslO

Genes annotated directly: involved in, IEA; IBA (5):
- surA (chaperone SurA)
- htpG (chaperone protein HtpG)
- groEL (molecular chaperone GroEL)
- PA1068 (heat shock protein)
- groES (co-chaperonin GroES)

Further genes annotated to more specific terms (3):
- clpB (chaperone protein ClpB)
- PA4558 (FkbP-type peptidyl-prolyl cis-trans isomerase)
- slyD (peptidyl-prolyl cis-trans isomerase SlyD)

GO term: protein folding
The process of assisting in the covalent and noncovalent assembly of single chain polypeptides or multisubunit complexes into the correct tertiary structure.
Identifier: GO:0006457
Parent terms: is a cellular process; part of protein maturation
Child terms with annotated genes: 'de novo' protein folding (1); protein refolding (8)
